Disease: Retinal Degeneration
Species: Homo sapiens
Database: DisGeNET, all sources
UMLS: C0035304
Class: Pathologic Function

Score 0.3 or more (21):
RPE65, BCL2, NMNAT1, C1QTNF5, CP, GDNF, RPGR, ARG2, CRX, CX3CR1, NRL, PDE6B, RHO, CCL2, SLC1A1, SOD1, RPGRIP1L, AHI1, IFT80, RAX2, RDH12

Score 0.1 to 0.3 (92):
BAX, BDNF, CFB, C3, CLU, CRYGC, DMD, CFH, KCNJ10, NOS3, OFD1, MERTK, BBS1, TULP1, AARS1, APOB, ATP6V1A, BBS2, BBS4, CFAP410, CACNA1A, CACNA1B, TPP1, CLN5, CLTC,
CTNNB1, DNM1, EEF1A2, FGF12, FTL, GABRB2, GABRG2, GRIN2D, HSD17B10, KCNA2, KCNB1, LMNA, MAB21L1, MAN2B1, MTTP, NTRK2, OPA1, PEX7, PHYH, PPP3CA, SCN3A, SCN8A, SLC1A2, STXBP1, WRN,
YWHAG, AP3B2, SYNGAP1, SYNJ1, PRPF4, CWC27, TUBB4B, SLC19A2, PRPF8, GNB5, SDCCAG8, PNPLA6, CNKSR2, CEP164, TRAK1, SZT2, PARS2, NECAP1, IFT172, CYFIP2, ACTL6B, WWOX, LZTFL1, CLN6, POMGNT1,
MCOLN1, ARV1, CCDC28B, GNPTAB, TTC21B, UBA5, DHDDS, PANK2, POMK, USP45, TMEM67, NUS1, MICOS13, SLC13A5, SUMF1, CYP4V2, HCN1

Score below 0.1, mostly text-mined (12):
- PITPNM1 (phosphatidylinositol transfer protein membrane associated 1)
- NR2E3 (nuclear receptor subfamily 2 group E member 3)
- MFRP (membrane frizzled-related protein)
- CERKL (CERK like autophagy regulator)
- CD36 (CD36 molecule (CD36 blood group))
- CNTF (ciliary neurotrophic factor)
- IMPDH1 (inosine monophosphate dehydrogenase 1)
- NPHP1 (nephrocystin 1)
- RGR (retinal G protein coupled receptor)
- ATXN7 (ataxin 7)
- PRPF3 (pre-mRNA processing factor 3)
- RRH (retinal pigment epithelium-derived rhodopsin homolog)
